# Chronic CSF lymphocytosis

Organism: Homo sapiens
Source: DisGeNET, all sources
Class: Finding

Score 0.1 to 0.3 (7):
ADAR, RNASEH2A, TREX1, SAMHD1, IFIH1, RNASEH2B, RNASEH2C

UMLS: C4024229
